# glycosphingolipid binding

Organism: Mus musculus
Source: Gene Ontology annotations
Aspect: molecular function
Evidence codes: IDA direct assay; IMP mutant phenotype; ISO sequence orthology

Binding to glycosphingolipid, a compound with residues of sphingoid and at least one monosaccharide.

Genes annotated directly (7):
- Plekha8 (pleckstrin homology domain containing A8): enables, IMP (part of sphingolipid transfer activity; occurs in cis-Golgi network membrane) PMID:23913272
- Lamc1 (laminin, gamma 1): enables, IDA PMID:19118221
- Cel (carboxyl ester lipase): enables, ISO
- Lyn (Lyn proto-oncogene, Src family tyrosine kinase): enables, ISO
- Lama1 (laminin, alpha 1): enables, IDA PMID:19118221
- Lamb1 (laminin B1): enables, IDA PMID:19118221
- Il2 (interleukin 2): enables, ISO

Further genes annotated to more specific terms (5):
Clip3, Psap, Rtn4r, Mag, Epdr1

Identifier: GO:0043208
Parent terms: is a sphingolipid binding; is a glycolipid binding
Child terms with annotated genes: ganglioside binding (5)
